# PMC6934839-41598 2019 56277 MOESM2 ESM.xlsx-ONECUT2 UP-Supplementary Table 1 List Of Genes Upregulated And Downregulated By ONECUT2 Overexpression A549-ONECUT2 Versus ΔDBD

Organism: Homo sapiens
Source: Enrichr library Rummagene signatures
Set type: gene sets mined from supplementary tables of open-access papers
Resource: https://rummagene.com/

Labelled up (595):
NR0B1, TLN2, ADAMTS1, CADM3, SYBU, SOBP, S100A13, RASGRF2, PARM1, CGB7, DKK4, NID1, HK2, SHC4, GUCY1B1, ANO1, MAL2, GLUD1, PDE1C, SUSD4, PCDH1, COPZ2, CLTRN, OSBP2, S100A16,
ACE2, FOXP1, TIMP1, CNTN2, DES, CREB3L1, CAVIN3, SYNE1, CITED1, MAN1C1, CGB3, TSPAN8, NT5E, CEND1, CXCR4, TM4SF5, LAMA4, ITGA8, ISLR2, FRMD6, KISS1R, EEA1, INSYN2B, COL13A1, PLAAT1,
PRDM16, KRT16, GJA10, CDHR1, DIRAS2, CRLF2, IL1RAPL1, SERPINB3, STX7, LILRA2, LYPD1, GLUD2, NDNF, SLC17A4, TRHDE, BHLHE41, NOS1AP, PROM1, LYZ, FOXO1, FAM222A, ARHGAP36, PROX1, ANK3, ST8SIA1,
RFPL4A, RGS6, CALB2, SUCNR1, PLEK2, CCN2, NRAP, LILRB2, ULBP2, LRAT, RIMBP2, COL14A1, CYP1A1, PLXNA4, STC2, CGB1, SOX21, SYT13, LHFPL6, XKRX, PGBD5, SERPINB7, PSG4, CAPN13, MATN2,
ZNF704, RASSF8, MAP3K5, CHST2, SH3GL3, GRB10, IRF6, KCNN3, KCNK9, SCGN, NPR1, MYL2, GRP, SSTR5, RDH5, FAM13C, CREB5, KLF2, CBFB, APBA1, DLK1, ABLIM2, EEPD1, AREG, PTPRB,
LILRB1, CD22, P2RX7, SH2B3, KRTAP3-3, STK32A, AGT, CD70, CCDC3, LILRA3, FLRT2, TNFRSF11B, SLC16A12, ADAMTS6, WNT4, HMX3, PDGFRA, DHRS2, DLC1, IGFBP5, KCNK2, EMX2, TNFRSF25, KCND1, COL5A3,
SLCO1B1, ARMCX1, LILRA6, EPS8L3, SULF2, CHST8, GALR2, GJB3, LRFN2, KRT12, RFPL2, STON2, ACSL5, SLCO1B7, CNR1, GIMAP4, FAM135B, KLK10, DOK5, ANKS4B, SEMA7A, TNS1, RASEF, RAI2, EPHA7,
SERPINB8, GRIK4, INSYN2A, MFAP2, IFI27, SOX8, NAT8B, DRGX, TMEM100, LHX6, DHRS7C, GALNT14, ITIH2, RASSF5, NID2, POU3F2, RGS7, MITF, CGA, MRO, NEFM, PRRX1, KCNK13, WNT7A, PDX1,
LILRA1, SEPTIN4, MAF, ABHD2, TMEM212, CACNA1G, CEACAM1, CACNA1C, PLIN1, RNF182, TIAM2, TNC, FST, CAMK4, SLCO1B3, CCR6, MAFA, IFI27L2, LAMC2, PRSS33, ELOVL2, CEMIP, BCAT1, UTS2, PCSK5,
NCKAP5, RBP1, SIDT1, CD6, SLC20A1, ESYT3, ITM2A, SNCG, MMP10, HOXC11, OSBPL10, TMCC3, SHC3, NIPAL1, LILRA4, LOXL4, LHB, FABP6, ITIH5, ANGPT2, MDGA1, GAD1, ITGAX, KIF26B, SPP1,
TFF3, SLC1A1, MSX1, MYOM1, CEACAM6, NRXN2, P2RY1, SOD3, CLSTN2, HS3ST3B1, PHLDA2, FAM163A, ITIH1, PLAT, UGT2B28, NHERF1, SEZ6, MPHOSPH10, TUBAL3, MARCHF3, ADTRP, NEFL, SCG2, JUN, PALMD,
SPNS2, COL3A1, SST, SYT9, DNM3, NEB, SH3RF2, FBXL13, TIPE3, PAX2, UGT1A5, SERPINB4, MBOAT4, ARHGAP25, RFPL4AL1, CD200R1, MAPT, APCDD1, BTC, RGS4, DPF1, JPH4, ATRNL1, S100A2, CER1,
MAP2K6, TIAM1, FAM43A, CD28, DACT1, GALNT5, RGS9, FCRLA, OGDHL, PTN, RNF152, ACKR3, ZNF365, CCDC50, GPR137C, UNC5A, CDH11, CDYL2, NAV2, KHDRBS3, CD69, STEAP1B, CA2, FGF18, LRP8,
JCAD, GABBR2, CRACD, AKAP3, GPR75, DDC, CD36, TMEM132B, NEGR1, CGB5, DYRK2, RASGRP2, RGS5, SORCS3, COL4A1, TMEM35A, CELA3A, LILRB5, MACF1, RFPL3, MUC13, IL2RG, DPF3, UGT2B17, ID2,
PRR5L, STC1, F2RL2, PDE5A, FRMD4A, PSG7, KCNQ3, TMEM255A, REEP1, PSG3, CATSPER1, GFRA2, PDLIM7, DSEL, NIBAN1, VAT1L, HIVEP3, TRIM9, PDCL3, EREG, PRSS12, TNFRSF12A, CORO2B, S100A1, CEACAM5,
COL6A1, SHC2, SEMA5A, CH25H, IRX2, ECM1, SLC5A7, CFAP44, ALDH1A3, TMEM158, UGT2B10, PTGFR, RPS17, CRP, GCNT4, MEDAG, KL, EML6, HNF4A, CIDEC, CDH10, CGB8, CARD11, SLC2A12, PLEKHG5,
STRIP2, TMEM178A, ITGA11, GLI3, SHISA8, ANKRD44, EGF, TOX, AMOT, ATP2B2, PSG1, POU2F3, MXRA8, RALA, ST3GAL1, HMGA2, HYAL1, LINGO1, PRKAR2B, DAAM1, UGT1A4, SOCS1, NCF2, SYNE3, SFMBT2,
FOXL1, NOG, VTN, MMP16, RGS2, MARCHF4, CCND1, KANK4, UTS2B, UGT1A3, GAL, SPOCK1, CACNA2D3, FLI1, PSG9, ABLIM3, SORCS2, ANTXR2, CGB2, CEACAM7, FGF5, IL15RA, PDGFC, TMOD1, TNIP3,
SYCP2, LGI2, HEY1, STEAP1, CYP19A1, SDK1, PIPOX, TIMP3, C8G, PDYN, SLIT1, CPB2, GJB1, TPSG1, SPICE1, TCHH, ARL14, TNFRSF11A, TNFAIP6, RPS6KA2, HABP2, CREB3L3, RAMP2, PSG6, ASB5,
PIK3AP1, TSPAN18, ADGRV1, STUM, A1CF, CPA4, SLC2A9, TMEM86A, CALCA, CD180, TACR1, ULBP1, IFI27L1, NAT8, ZDHHC21, BEND5, SDC2, LRATD1, KLHL41, MYO1D, MYO1G, UGT2B4, NRIP3, CDH6, FGF14,
CLVS1, RTN4RL1, ULBP3, SLC14A1, CDK14, SYN1, LAIR1, GPR50, PITPNM3, LAYN, CELA3B, TGFA, MYCN, TMEM171, CYSLTR1, WASF3, TTR, SARDH, DNER, MMP12, MMP1, LAIR2, GPR176, SLC30A10, FOSL1,
OSBPL6, UGT2B15, HSD17B2, RNF125, EFNB2, MYH15, TBX21, COL11A1, UGT2B11, ADAM19, GEM, RXRG, PLPPR4, APCS, CBLN1, ITGB6, SH3RF3, SUSD5, SSTR2, PPP2R2B, RFPL1, DMRTA1, EGR2, SPRR3, ALAS2,
ENTREP1, ARHGEF6, HBEGF, FRRS1, PSG8, TSPAN11, SPEG, PLEKHA5, NOSTRIN, ASIC2, NPAS1, GRIP2, SERPINA1, CDH17, LDLRAD4, LANCL3, AVIL, CD200R1L, IFI44, JAG1, NTSR1, F13B, STMN2, STARD13, ANO4,
GPC3, SERPINE2, FOXG1, FOXC2, UGT2B7, MECOM, CEACAM21, AMBN, NOTUM, GPX3, MN1, OCIAD2, MAOB, RAPGEF4, GNAZ, PMFBP1, CUX2, DKK2, SLC22A17, DMBT1

Study: PMC6934839
